muscle cell of abdominal 5 dorsal oblique muscle 3
Drosophila melanogaster, FlyBase phenotype annotations (phenotypic class, or the anatomical structure affected)

Any muscle cell (FBbt:00005074) that is part of some abdominal 5 dorsal oblique muscle 3 (FBbt:00058641).

Identifier: FBbt:00000831
Synonyms: A5 DO3 cell
Parent terms: is a muscle cell of A1-7 dorsal oblique muscle 3; is a abdominal 5 dorsal oblique muscle cell; part of abdominal 5 dorsal oblique muscle 3

Genes whose perturbation gives this phenotype (2):
- ab (abrupt): ab<clu-1> PMID:7498790; ab<clu3> PMID:7498790; ab<clu2> PMID:7498790; 2 more
- rho (rhomboid): rho<5> PMID:2110920
